# CLOCK-BMAL transcription complex

Organism: Rattus norvegicus
Source: Gene Ontology annotations
Aspect: cellular component
Evidence codes: IBA biological aspect of ancestor; IEA electronic annotation; ISO sequence orthology

Transcription factor complex which interacts with E-box regulatory elements in target genes, including Period (Per1, Per2, Per3) and Cryptochrome (Cry1, Cry2), to activate their transcription during the daytime. The CRY-PER complexes inhibit CLOCK-BMAL1-driven transcription in a negative feedback loop to generate circadian rhythms.

Genes annotated directly (4):
- Bmal2 (basic helix-loop-helix ARNT like 2): part of, IEA; ISO
- Bmal1 (basic helix-loop-helix ARNT like 1): part of, ISO
- Pasd1 (PAS domain containing repressor 1): part of, IBA
- Clock (clock circadian regulator): part of, IBA; ISO

Identifier: GO:1990513
Synonyms: CLOCK/BMAL complex
Parent terms: is a RNA polymerase II transcription regulator complex
